Organism: Mus musculus
Source: miEAA, GO Annotations indirect mature

microRNAs (110):
mmu-miR-497a-5p mmu-miR-466m-3p mmu-miR-181a-5p mmu-miR-692 mmu-miR-466d-5p mmu-miR-374b-5p mmu-miR-193a-3p mmu-miR-3471 mmu-miR-15b-5p mmu-miR-10b-5p mmu-miR-369-3p mmu-miR-15a-5p mmu-miR-106b-5p mmu-miR-669p-5p mmu-miR-3064-5p mmu-miR-761 mmu-miR-5133 mmu-miR-199a-5p mmu-miR-195a-5p mmu-miR-3110-5p mmu-miR-377-3p mmu-miR-3085-3p mmu-miR-124-3p mmu-miR-3470a mmu-miR-297a-5p
mmu-miR-9-5p mmu-miR-122-5p mmu-miR-3475-3p mmu-miR-466l-3p mmu-miR-3095-5p mmu-miR-302b-3p mmu-miR-466i-5p mmu-miR-26a-5p mmu-miR-139-5p mmu-miR-26a-1-3p mmu-miR-3067-5p mmu-miR-302d-3p mmu-miR-493-3p mmu-miR-3106-5p mmu-miR-466l-5p mmu-miR-294-3p mmu-let-7b-5p mmu-miR-17-5p mmu-miR-1981-5p mmu-miR-20b-5p mmu-miR-93-5p mmu-miR-669l-5p mmu-miR-335-3p mmu-miR-5114 mmu-miR-466c-3p
mmu-miR-466p-3p mmu-miR-539-3p mmu-miR-466b-3p mmu-miR-542-5p mmu-miR-149-5p mmu-miR-1907 mmu-miR-410-3p mmu-miR-1906 mmu-miR-381-3p mmu-miR-295-3p mmu-miR-669a-5p mmu-miR-129-1-3p mmu-miR-3089-5p mmu-miR-669f-3p mmu-miR-7b-5p mmu-miR-20a-5p mmu-miR-208a-5p mmu-miR-873a-5p mmu-miR-1971 mmu-miR-466f-3p mmu-miR-344d-3p mmu-miR-16-5p mmu-miR-466k mmu-miR-103-3p mmu-miR-107-3p
mmu-miR-24-3p mmu-miR-5101 mmu-miR-214-3p mmu-miR-1896 mmu-miR-344e-3p mmu-miR-342-3p mmu-miR-340-5p mmu-miR-302a-3p mmu-miR-329-3p mmu-miR-362-5p mmu-miR-331-3p mmu-miR-466o-3p mmu-miR-10a-5p mmu-miR-466n-5p mmu-miR-322-5p mmu-miR-19b-3p mmu-miR-425-5p mmu-miR-350-3p mmu-miR-1264-3p mmu-miR-136-5p mmu-miR-5125 mmu-miR-3971 mmu-miR-466i-3p mmu-miR-129-2-3p mmu-miR-324-3p
mmu-miR-3100-5p mmu-miR-223-3p mmu-miR-193b-3p mmu-miR-3076-3p mmu-miR-106a-5p mmu-miR-3087-3p mmu-miR-291a-3p mmu-miR-546 mmu-miR-362-3p mmu-miR-669f-5p

microRNA set: cis-Golgi network (GO:0005801)
